# TRERF1 (transcriptional regulating factor 1)

Organism: Homo sapiens
Source: ChEA3 tissue library, liver
Content: genes co-expressed with the factor in samples of this tissue

Co-expressed genes (300):
ELF4 TP53BP1 ARHGAP23 CHD3 RNF145 NIPAL3 PKM ZBTB4 MARVELD1 RP11-989E6.13 FZD2 ADGRB2 KIRREL1 ABCC1 NIBAN2 RTL6 SLC38A1 GTF3C4 GLI2 ADCY3 GALNT6 RBMS2 TPBG NCS1 LIMA1
GJA3 SIX4 SYDE1 YWHAQ GLT8D2 PXN PRDM4 LIMK1 SCRN1 MEIS3 ANO4 PXDN RUNX1 RP11-686D22.7 RGS20 RABGAP1 FZD6 PFKM TMEM43 EYA4 PYGO1 EIF4G2 UBASH3B FMN1 GALNT7
PFN2 PTPN14 RP11-339B21.8 CHPF2 TRIM62 ARMC9 CAMSAP1 SLC9A1 EPN2 LAYN IQGAP1 TMEM237 FLNA ABL1 COL12A1 VPS37B DNAJC18 DKK3 LLNLR-271C9.1 NXPE3 FBN1 SYNC MEIS3P1 CACNB3 FOXD1
SEMA3C SERTAD4 RCC2 TIMP2 CCDC102A MAP4 TWIST2 CD248 SPEG PIP5K1C TRIO HOXB6 SHC3 SLFN12 IGF1R MTCL2 FBXO41 PCDHGA11 FHOD1 PIANP SPIN1 ZNF827 SLC71A2 DYNC1H1 KIAA1549
SLC25A12 SEPTIN2 NLGN2 MAML2 FKTN CSPG4 IMPDH1 GNA12 CDKN2B E2F7 GJC1 TOR4A PRR5L ANXA1 PRDM8 TANC2 NRK HOXB5 GPR156 PLCD3 MYO10 BCAR3 MAP3K12 COL1A2 AL034550.1
SIX1 GDF11 CDR2L MAP7D1 EPHB2 AP2B1 PRKCI CLIP3 PLCB3 CEACAMP11 PHF19 SSH1 BEND6 IFNE PLEKHA2 RP11-686D22.3 RECK WDR47 PIP5K1A MARCHF4 GPX8 PARVA ANKRD52 AFAP1 FAP
TEAD1 NID2 RPGRIP1L RP11-317B17.4 GPSM1 PPM1AP1 ULBP3 ITPKB MOXD1 DTX3 FOXL1 S1PR3 UBE2Z KITLG LMNA RAI1 ADAM9 B3GNT9 ANKLE2 HRH1 PIAS3 MRC2 CCDC136 PCDHGB3 ZMIZ1
TLE4 TMTC1 PIGS SLFN5 XXYLT1 COTL1 RCOR1 FRMD6 RP1-290F12.3 SRGAP2 DNAI3 MARCHF10 CCDC89 IKZF2 TRIM32 ATP2B4 TWSG1 LTBP1 ASAP2 FGD1 DBIL5P AC006987.4 PTK7 IFNWP19 OXCT1
CHN1 PALLD GLIS1 RARG TENM3 SAMTOR ZBTB47 CUEDC1 MB21D2 CD44 FKBP9 LRRC17 MGAT5B LRFN4 PIEZO1 HOMER3 RP11-598D12.4 PURB AXL SACS CIZ1 MYOF PRRC2B LPAR1 LYPD3
INA KCTD10 CTBP2 EHD2 ERCC6 NCOR2 DCTN1 ACTN1 GPR173 ATP7A RP11-385D13.1 NEK11 QRFP CNTNAP1 GPSM2 ESYT2 TRHDE SMAD3 RASA1 MPRIP NUP188 WLS FGF5 FCHSD1 FOXF1
AC090094.1 CEP89 CALU SLC1A5 PCDHGB7 TMEM184B CUX1 SLC6A15 CBX1 DBN1 SPATS2 FOXE1 MAP1A STXBP1 BFSP1 ITGA2 TRAF3 RP11-529A4.4 POLR2A PDCL PHC1P1 EIF3EP1 ABCB9 NTM ALDH1L2
NSMAF FSTL1 P3H4 CHRM2 HTR7P1 GALNT5 NALF1 IFNWP2 MMP17 ARMCX2 FAM171A2 ARID5B GSK3B GJC2 PCDHGB5 GPRIN1 SEMA7A PEA15 EVI5L DYNC2H1 IQSEC2 LPCAT2 FGF2 MYO9B RP11-382A20.3
